Gene set: TGIF2 human tf ARCHS4 coexpression
Species: Homo sapiens
Database: Enrichr library ARCHS4 TFs Coexp
Set type: genes whose expression correlates most with the named gene across public RNA-seq samples
Resource: http://amp.pharm.mssm.edu/archs4

Genes (299):
QARS, BNIP3P17, HNRNPD, RAD54L, LIN28A, MRPL39, CDC25A, TCF7L1, RSL1D1, HNRNPA1, KIF23, PCNA, BARD1, RPLP0, BEND3, RBMX, MORF4L1, GINS2, KIF20A, LYPLA1, CCT3, HAUS6, AASS, SLC16A1, CDCA2,
KNTC1, CDCA5, ACTL6A, EIF1AX, RPL4, NLGN4X, TXLNA, PRPF40A, RPL29, USP44, EIF3L, CCNB1, NASP, CDCA7L, HSP90AB1, RRP1B, HELLS, CBX2, COA4, MCM10, CSNK2A2, SRSF7, CRIPTO, MSH6, RFC4,
IMPDH2, RPL3, KIF15, NAA15, AC022182.2, HMGB3, ADH5, TIMELESS, EIF3M, ZSCAN10, DHX33, UBE2G1, AURKB, AVP, CDCA7, AGPAT5, MCM4, CHEK1, LRRN1, DFFA, GINS1, NIF3L1, CBX5, SUV39H2, MFAP2,
C4orf46, KIF4A, DCAF13, ADNP, TMPO, PARPBP, ANKRD18CP, CCDC138, IGF2BP1, SNX5, CSNK2A1, TRIM24, PRDX1, PHC1, NAE1, POU5F1, PUS7, THRAP3, TMEM177, SFRP2, C6orf62, BUB1, ZIK1, CYP2S1, HROB,
VASH2, ZIC2, ERCC6L, PRDM14, MAK16, NPM1, HJURP, SERBP1, BUB1B, WDR43, JADE1, RAD54B, H2AZ1, APEX1, DCLRE1C, DCP2, EIF5B, NUDT21, SRSF10, SF3A3, TERF1, FZD7, SRSF1, CCT6A, GULP1,
KNOP1, MIS18A, HAUS1, AK4, TRIM71, CHEK2, KDM1A, NOLC1, SGO1, PARP1, GART, SKA3, MTHFD2, SUPT16H, GMNN, MMS22L, BAG4, RPL15, HNRNPDL, TUBB, PAICS, NUSAP1, CCT8, CENPE, NAP1L1,
ZFP42, RTRAF, HEATR1, LDHB, DNMT3A, DTL, BCAT1, AHCY, ZNF93, CPSF3, RPS3, SLC25A13, SMARCC1, ATIC, NCAPG, DEPDC1B, SNRNP40, C18orf54, SAE1, ILF2, CENPU, FANCI, AEN, ZWINT, ANP32E,
BUB3, L1TD1, SRSF6, MAD2L1, TET1, KPNA2, HNRNPC, MSH2, GLDC, SYNCRIP, TTK, ZGRF1, KIF20B, SLC5A6, TSR1, IDH1, ZNF732, PSMA3, GGCT, MCM6, MAPK1IP1L, SKIL, NUP43, HHLA1, SALL2,
SLC7A3, VRTN, TRIM59, JARID2, TP53, BIRC5, POLR2D, DPPA4, TSPAN6, EXOSC8, ABHD12B, CNMD, HSPD1, NUTF2, DNMT3B, XRN2, SET, AGO1, HNRNPF, NANOG, C13orf42, PAK1IP1, CSE1L, PPIL1, PPAT,
UGP2, RP11-240B13.2, TMEM97, UNG, IGF2BP3, XRCC5, RFC3, ORC1, SMC3, CCNG1, TBL1XR1, G3BP1, DLGAP5, RPL39L, CEBPZ, EEF1A1, EIF2S3, CCNB2, SALL4, EIF3E, MTA3, SSB, WEE1, EIF4E, TIMCC,
SLC39A10, FANCL, CHAF1A, LSM12, XRCC6, SNRPA1, CTPS1, RNASEH1, NONO, TEAD2, RPL5, RNF138, BCCIP, MCM3, RFWD3, MCM5, VRK1, ZNF121, RBPMS2, VSIG10, SRSF3, PSAT1, SAAL1, RCC2, MYH10,
MCM7, NR6A1, SEMA6A, RNASEH2A, PIMREG, ZNF286A, WDHD1, HNRNPA2B1, BLM, PHGDH, HMGB1, CKS2, HNRNPR, CCT4, SEPHS1, PSIP1, POLR3G, OIP5, RAN, PRDX3, USP22, TMEM170A, CDC123, PSMB5
